Cell type: Cancer cell, Undefined, Liver Cancer
Species: Homo sapiens
Database: CellMarker 2.0
Cell Ontology: CL:0001064
Papers: Low-cost thermophoretic profiling of extracellular-vesicle surface proteins for the early detection and classification of cancers. Nature biomedical engineering 2019 (PMID 30948809)
Tissue: Undefined
Condition: Liver Cancer

Marker genes (1):
- LZH8: experiment (PMID 30948809)
